Organism: Homo sapiens
Source: GenCC gene-disease validity submissions

Genes (1):
- ATRX (ATRX chromatin remodeler): definitive (x-linked, Ambry Genetics); strong (x-linked, Labcorp Genetics (formerly Invitae)) PMID:300032 PMID:301040; supportive (x-linked, Orphanet) PMID:20301622; definitive (x-linked, G2P) PMID:6682021 PMID:6711605; 1 more

Disease: alpha-thalassemia/impaired intellectual development syndrome, X-linked
Identifier: MONDO:0010519
